# positive regulation of interleukin-8 production

Organism: Homo sapiens
Source: miEAA, miRPathDB GO Biological process mature

microRNAs (3):
hsa-miR-146a-5p, hsa-miR-21-5p, hsa-miR-22-3p
